Organism: Danio rerio
Source: Gene Ontology annotations
Aspect: molecular function
Evidence codes: IBA biological aspect of ancestor; IEA electronic annotation

Genes annotated directly (2):
- abcb10 (ATP binding cassette subfamily B member 10): enables, IBA
- abcb9 (ATP binding cassette subfamily B member 9): enables, IEA

GO term: ABC-type oligopeptide transporter activity
Catalysis of the reaction: ATP + H2O + oligopeptide(out) = ADP + phosphate + oligopeptide(in).
Identifier: GO:0015421
Synonyms: ABC-type oligopeptide transporter; ATP-dependent oligopeptide transmembrane transporter activity
Parent terms: is a oligopeptide transmembrane transporter activity; is a ABC-type transporter activity
